Organism: Homo sapiens
Source: miEAA, MNDR precursor

microRNAs (417):
hsa-mir-487b hsa-mir-621 hsa-mir-658 hsa-mir-373 hsa-let-7c hsa-mir-19a hsa-mir-1305 hsa-mir-492 hsa-mir-610 hsa-mir-374a hsa-mir-431 hsa-mir-629 hsa-mir-503 hsa-mir-197 hsa-mir-1299 hsa-mir-191 hsa-mir-489 hsa-mir-654 hsa-mir-519d hsa-mir-485 hsa-mir-363 hsa-mir-542 hsa-mir-452 hsa-mir-2355 hsa-mir-637
hsa-mir-361 hsa-mir-545 hsa-mir-137 hsa-mir-517c hsa-mir-33a hsa-mir-27a hsa-mir-371a hsa-mir-93 hsa-mir-455 hsa-mir-15b hsa-mir-374b hsa-mir-572 hsa-mir-378a hsa-mir-519c hsa-mir-423 hsa-mir-488 hsa-mir-15a hsa-mir-425 hsa-mir-874 hsa-mir-302a hsa-mir-598 hsa-mir-34a hsa-mir-636 hsa-mir-378f hsa-mir-569
hsa-mir-499a hsa-mir-671 hsa-mir-154 hsa-mir-1227 hsa-mir-498 hsa-mir-646 hsa-mir-1915 hsa-mir-663a hsa-mir-520c hsa-mir-204 hsa-mir-1322 hsa-mir-139 hsa-mir-34c hsa-mir-143 hsa-mir-375 hsa-mir-208b hsa-mir-508 hsa-mir-28 hsa-let-7i hsa-mir-19b-2 hsa-mir-1258 hsa-mir-27b hsa-let-7d hsa-mir-520e hsa-mir-134
hsa-mir-376b hsa-mir-96 hsa-mir-1290 hsa-mir-155 hsa-mir-624 hsa-mir-1275 hsa-mir-630 hsa-mir-23b hsa-mir-1266 hsa-mir-590 hsa-mir-1245a hsa-mir-147a hsa-mir-223 hsa-mir-518b hsa-mir-532 hsa-mir-449c hsa-mir-632 hsa-mir-520g hsa-mir-302c hsa-mir-196b hsa-mir-657 hsa-mir-583 hsa-mir-502 hsa-mir-122 hsa-mir-409
hsa-mir-323b hsa-mir-2110 hsa-mir-199b hsa-mir-126 hsa-mir-135b hsa-mir-1469 hsa-mir-216b hsa-mir-448 hsa-mir-378e hsa-mir-526b hsa-mir-627 hsa-mir-1183 hsa-mir-647 hsa-mir-600 hsa-mir-622 hsa-mir-1229 hsa-mir-367 hsa-mir-1286 hsa-mir-148a hsa-mir-608 hsa-mir-424 hsa-mir-625 hsa-mir-98 hsa-mir-148b hsa-mir-31
hsa-mir-95 hsa-mir-520d hsa-mir-1180 hsa-mir-922 hsa-mir-100 hsa-mir-451a hsa-mir-668 hsa-mir-593 hsa-mir-379 hsa-mir-661 hsa-mir-708 hsa-mir-500b hsa-mir-1245b hsa-mir-523 hsa-mir-339 hsa-mir-575 hsa-mir-17 hsa-mir-760 hsa-mir-596 hsa-mir-567 hsa-mir-200a hsa-mir-144 hsa-mir-1909 hsa-mir-564 hsa-mir-186
hsa-mir-429 hsa-mir-614 hsa-mir-711 hsa-mir-362 hsa-mir-149 hsa-mir-769 hsa-mir-216a hsa-mir-146a hsa-mir-34b hsa-mir-140 hsa-mir-612 hsa-mir-520h hsa-mir-146b hsa-mir-633 hsa-mir-1303 hsa-mir-642a hsa-mir-591 hsa-mir-1293 hsa-mir-107 hsa-mir-365b hsa-mir-206 hsa-mir-211 hsa-mir-518f hsa-mir-3151 hsa-mir-615
hsa-mir-378c hsa-mir-29c hsa-mir-299 hsa-mir-589 hsa-mir-513b hsa-mir-510 hsa-mir-1224 hsa-mir-504 hsa-mir-1273c hsa-mir-130b hsa-mir-505 hsa-mir-744 hsa-mir-142 hsa-mir-617 hsa-mir-616 hsa-mir-301a hsa-mir-337 hsa-mir-450b hsa-mir-152 hsa-mir-551a hsa-mir-1287 hsa-mir-132 hsa-mir-381 hsa-mir-378b hsa-mir-518c
hsa-mir-378h hsa-mir-188 hsa-mir-185 hsa-mir-346 hsa-mir-766 hsa-mir-106a hsa-mir-494 hsa-mir-30d hsa-mir-214 hsa-mir-548b hsa-mir-30e hsa-mir-383 hsa-mir-487a hsa-mir-378g hsa-mir-557 hsa-mir-296 hsa-mir-301b hsa-mir-377 hsa-mir-942 hsa-mir-328 hsa-mir-1471 hsa-mir-561 hsa-mir-497 hsa-mir-326 hsa-mir-1297
hsa-mir-603 hsa-mir-340 hsa-mir-642b hsa-mir-4306 hsa-mir-181d hsa-mir-198 hsa-mir-210 hsa-mir-539 hsa-mir-663b hsa-mir-601 hsa-mir-451b hsa-mir-147b hsa-mir-938 hsa-mir-26b hsa-mir-513c hsa-mir-215 hsa-mir-483 hsa-mir-330 hsa-mir-873 hsa-mir-619 hsa-mir-224 hsa-mir-18a hsa-mir-384 hsa-mir-595 hsa-mir-141
hsa-mir-421 hsa-mir-517a hsa-mir-635 hsa-mir-885 hsa-mir-548c hsa-mir-222 hsa-mir-320a hsa-mir-369 hsa-mir-205 hsa-mir-20b hsa-mir-130a hsa-mir-21 hsa-mir-501 hsa-mir-382 hsa-mir-23a hsa-mir-599 hsa-mir-30a hsa-mir-650 hsa-mir-92b hsa-mir-520a hsa-mir-602 hsa-mir-659 hsa-mir-522 hsa-mir-190b hsa-mir-20a
hsa-mir-1231 hsa-mir-25 hsa-mir-1256 hsa-mir-10a hsa-mir-29a hsa-mir-151a hsa-mir-125a hsa-mir-432 hsa-mir-297 hsa-mir-422a hsa-mir-151b hsa-mir-499b hsa-mir-765 hsa-mir-518e hsa-mir-202 hsa-mir-335 hsa-mir-300 hsa-mir-1207 hsa-mir-184 hsa-mir-525 hsa-mir-217 hsa-mir-484 hsa-mir-325 hsa-mir-183 hsa-mir-935
hsa-mir-527 hsa-mir-1228 hsa-mir-3940 hsa-mir-1181 hsa-mir-30b hsa-mir-491 hsa-mir-1260a hsa-mir-1246 hsa-mir-302d hsa-mir-376c hsa-mir-552 hsa-mir-519b hsa-mir-32 hsa-mir-133b hsa-mir-99a hsa-mir-324 hsa-mir-1271 hsa-mir-221 hsa-mir-370 hsa-mir-574 hsa-mir-584 hsa-mir-490 hsa-mir-493 hsa-mir-410 hsa-mir-338
hsa-mir-302f hsa-mir-18b hsa-mir-19b-1 hsa-mir-544a hsa-mir-136 hsa-mir-652 hsa-mir-1202 hsa-mir-145 hsa-let-7e hsa-mir-506 hsa-mir-4257 hsa-mir-1234 hsa-mir-675 hsa-mir-298 hsa-mir-570 hsa-mir-331 hsa-mir-544b hsa-mir-22 hsa-mir-582 hsa-mir-1827 hsa-mir-99b hsa-let-7g hsa-mir-378i hsa-mir-640 hsa-mir-519e
hsa-mir-507 hsa-mir-611 hsa-mir-195 hsa-mir-662 hsa-mir-571 hsa-mir-187 hsa-mir-323a hsa-mir-1249 hsa-mir-193b hsa-mir-3186 hsa-mir-2861 hsa-mir-320e hsa-mir-1247 hsa-mir-605 hsa-mir-3148 hsa-mir-212 hsa-mir-182 hsa-mir-192 hsa-mir-495 hsa-mir-433 hsa-mir-365a hsa-mir-3163 hsa-mir-411 hsa-mir-33b hsa-mir-345
hsa-mir-520b hsa-mir-190a hsa-mir-454 hsa-mir-200b hsa-mir-1301 hsa-mir-524 hsa-mir-511 hsa-mir-767 hsa-mir-718 hsa-mir-1323 hsa-mir-3196 hsa-mir-648 hsa-mir-302e hsa-mir-1236 hsa-mir-758 hsa-mir-449a hsa-mir-628 hsa-mir-592 hsa-mir-181c hsa-mir-655 hsa-let-7b hsa-mir-520f hsa-mir-200c hsa-mir-302b hsa-mir-577
hsa-mir-933 hsa-mir-106b hsa-mir-193a hsa-mir-1296 hsa-mir-638 hsa-mir-342 hsa-mir-944 hsa-mir-449b hsa-mir-10b hsa-mir-660 hsa-mir-372 hsa-mir-208a hsa-mir-1179 hsa-mir-500a hsa-mir-127 hsa-mir-641 hsa-mir-150

microRNA set: Toxoplasma
